# meiotic sister chromatid cohesion, centromeric

Organism: Dictyostelium discoideum
Source: Gene Ontology annotations
Aspect: biological process
Evidence codes: IBA biological aspect of ancestor

The cell cycle process in which centromeres of sister chromatids are joined during meiosis.

Genes annotated directly (2):
- pppA (protein phosphatase 2A scaffold subunit): involved in, IBA
- bub1 (BUB family protein kinase): involved in, IBA

Identifier: GO:0051754
Synonyms: centromeric meiotic sister chromatin cohesion; meiotic sister chromatid cohesion at centromere; sister chromatid cohesion at centromere at meiosis I
Parent terms: is a meiotic sister chromatid cohesion; is a centromeric sister chromatid cohesion
